Organism: Homo sapiens
Source: miEAA, miRTarBase mature

microRNAs (3):
- hsa-miR-93-3p
- hsa-miR-30c-5p
- hsa-miR-423-3p

microRNA set: ARFGAP1
